Organism: Homo sapiens
Source: ChEA3, GTEx co-expression library
Content: the 300 genes whose expression follows the factor's most closely across GTEx samples

Co-expressed genes (300):
MFSD2B, GFI1B, HBM, EPB42, LINC00570, OR2W3, R3HDM4, FKBP8, SLC25A37, LYL1, TRIM58, KLF1, MPP1, HBA1, HBD, CR1L, SLC25A39, GYPC, FBXO7, TRIM10, IFIT1B, GYPB, ABCC13, TSPO2, ADIPOR1,
HBA2, NPRL3, RHD, AHSP, HBB, DCAF12, OAZ1, PRAM1, CEBPE, SMIM1, RHCE, PHOSPHO1, SLC4A1, RNF10, HCST, BPGM, TMEM86B, VSTM1, GRAP2, CEACAM3, RNASEK, C11orf40, BLVRB, ARRB2, PGLYRP1,
SHISAL2A, HBQ1, WAS, CEACAM21, OR51A7, PADI4, RAB44, ALAS2, PSTPIP1, HPS1, HMBS, GRK6, RHOG, PCED1B-AS1, E2F2, GP9, UBA52, FAM117A, NFE2, PILRA, BCL2L1, OR56A3, AOAH, CD300C, SIGLEC7,
OR51S1, GPSM3, DEDD2, CD300A, C19orf38, SH3BGRL3, CD300LB, OR52Z1, ASCC2, MARCHF8, CDA, RAC2, LST1, APOBR, OR51M1, SPNS3, TREM1, OR52E4, CDC34, FCN1, LINC00853, RBM38, TSPAN32, RELT, OR52B4,
NCR1, TREML3P, FMNL1, DOK2, OR51Q1, RIN3, H3C4, SIGLEC5, BIN2, PF4, ZNF394, TAGAP, LILRB3, CFP, IL2RG, TMIGD2, UBXN6, OR51I2, PRSS57, RGL4, STRADB, OSCAR, OR51J1, RNASE3, MEFV,
VAV1, CD300LF, ANXA2R, SPTA1, FGD3, GYPA, ADGRG3, SIRPB1, RNASE2, OR51B6, OR52W1, PELATON, TBC1D25, HBZ, LSP1, SPI1, CYTIP, LINC00937, SNX20, AGO2, ZBP1, H2BC4, MPIG6B, LCP2, TYROBP,
UBALD2, CLC, OR52H1, MKRN1, MIMS2, BST1, GMIP, LRRC25, GZMM, OR52E2, FERMT3, ADAM8, CDKN2D, PTCRA, H2BC11, IL12RB1, DHX34, ATOSB, CD244, C1orf162, CD7, NCF1B, KIR2DL4, BPI, TANGO2,
HCAR3, FCAR, NCR3, NCF4, ITGB2-AS1, TMEM71, QTGAL, TBC1D10C, NCF1, H2AC20, CLEC4A, ADGRE3, NINJ1, SLA2, NINJ2, CEACAM8, GPR141, TNFSF8, ARHGAP9, ITGAM, ACAP1, TARM1, PPCDC, CARD19, CSF2RA,
SIAH2, CD33, NCF1C, C5AR1, OR52E8, OR52A1, RFXANK, NCF2, SIGLEC14, SIRPG, APBB1IP, TREML1, IL40, CD3D, ARHGAP25, ANKRD55, LINC00528, RGS19, MAP2K3, C3orf86P, ZDHHC18, OSBP2, TUBB1, OR52M1, S100Z,
SELPLG, CD40LG, CA3-AS1, DENND1C, SLFN14, RHAG, LY6G6F, XKR8, PIK3R5, NHSL2, RARA-AS1, RASGRP4, LILRA1, SAMD3, OR52A5, PPBP, OR51V1, SYTL3, KLRB1, LILRA6, LPAR2, CD2, CD101, LILRA2, C9orf78,
NLRP3, ARHGAP45, RNF166, TBXAS1, LINC02481, UBASH3A, EIF2AK1, MYO1F, C5AR2, YPEL3, STXBP2, VNN3P, GZMB, OR56A4, TGFB1, TCEANC, CD96, COTL1, ARMH1, TBX21, GUK1, PIK3CG, KLRD1, CD8B, ARL11,
CST7, GYPE, HCK, MCOLN1, FYB1, IGFLR1, RETN, DOK3, SHKBP1, NFKBID, PGS1, PDE6G, DEF6, NUTM2B-AS1, CYTH4, JAML, NKG7, RIPOR2, OR52B2, CD300E, MIIP, GPR84, SNORA58B, RNA5S2, RNA5S3

Transcription factor: GATA1 (GATA binding protein 1)
